Organism: Homo sapiens
Source: ChEA3 tissue library, heart
Content: genes co-expressed with the factor in samples of this tissue

Co-expressed genes (300):
KIT, NCAPD2P1, SALL1, CXCR4, NPY, APELA, CCKBR, FOXA1, SLC10A4, OTX1, JADE3, ITLN2, ADAMTS18, PRDM1, DGKK, RP11-1035H13.3, MINAR1, RIPPLY3, NRP2, NUP50, SKA1, CDCA7, IHH, FGD6, OVOL2,
RUBCNL, CAPN13, UGT3A2, CNTNAP4, AMOT, TPM3P6, CHRNB4, PASK, TAC3, KRTAP21-1, CCDC77, DEPDC1B, EZH2, ISL1, PNN, SCAF4, FLRT3, NEO1, CCDC88C, CBLN2, LRIG3, CCNJ, TRPM6, CPAP, CSE1L,
BLM, TOX3, CHRNA3, SAAL1, NOP56P3, AMBN, KCNK10, CSNK2A2, STIL, FZD5, AIM2, PROM1, ATOH1, EPHB2, NR6A1, CDC6, P3H2, CCDC34, FOXI2, RFWD3, DUSP6, STXBP5L, RAD51AP1, EXO1, BPIFA1,
KDR, HNRNPA2B1, FAM89A, FOLR1, TIMELESS, PEG10, HNF1B, ERVV-2, PRKD1, NASP, CASK, PSTPIP2, CBX1, TRIM71, NKX2-8, ALG8, NETO2, ZDHHC23, CPSF3, ST8SIA3, ZSCAN16, CTD-2287O16.1, ABCB11, GGT2P, PSMC3IP,
CDC45, MCM8, PROKR1, CHEK1, SMC1A, BMPER, ZSWIM6, NEMP1, CTCF, ESPL1, FANCD2, CLDN2, NUCLEOLIN, RFC3, PLK4, MYO6, LRRC4, ZNF93, CTAGE14P, ST8SIA2, CGN, SYT10, KIF4A, DDIAS, THAP5P1,
LMO2, NCAPH, NUP160, SIN3A, SEPTIN3, RPL6, NKX3-1, LRRN1, DROSHA, SLC35B4, ZNF92, SYTL5, HNRNPA1P52, BCL9, RASSF10, ZNF280C, TIAM2, CFC1B, SPDL1, PRIM1, NKX2-3, IGSF21, LYPD6B, PTPN13, FANCI,
CCDC150, TPM3P9, KIF23, HNRNPD, FNBP1L, SSBP3, ZNF202, ATP6V0A2, RRM2, SMARCC1, POLA1, PRRC2C, FBXO5, GINS1, CSTF3, KIF15, ERHP1, POLE, ARHGAP19, RMI1, NLN, POLD3, CIT, WDHD1, GGT3P,
LYPD6, MASTL, DTL, SENP1, AC003006.7, HMGXB4, LRRC63, CTNND1, SLC35F2, NXT2, RP11-534L20.4, SMARCD1, CDC7, RP11-355O1.7, HELLS, VIL1, KDM1A, FUBP1, RP11-570P14.1, STOX1, CIP2A, VEZT, HNRNPR, PAQR8, ZNF280B,
CDC25A, FBLN7, THRAP3, ETV5, ZBTB39, UNC5D, COL4A6, ZNF608, NDC1, DSCAM, FZD4, ZBTB14, CEP72, SMC3, SFPQ, MCM10, AATF, TTLL4, SGPL1, KLHL4, CHD1L, PTCH1, SPTSSB, CLVS2, SPRY4,
SRSF3, H4C12, MOBP, SUPT16HP1, ACVR2B, NINL, PPFIBP2, POLR1C, NPM1, MSH2, RP11-551G24.2, MCM6, OR7E117P, ADGRG6, TBP, NKRF, CASP2, RAB25, FANCA, RPL5, RPL5P18, RP11-113A11.1, ENO1P2, SAP130, SMARCAD1,
ADAM28, MED1, GXYLT1, BNIP3P22, DDX46, DLGAP5, SRSF7, DNA2, GLYATL2, H2AZ1, GAD1, COL9A2, TMCO6, TOPBP1, AUNIP, C5, GGTLC5P, PAICS, BORA, FKBP1AP2, AC009014.3, APEX1, CLK2, KDM6A, R3HDM1,
HMGB1P23, AADAT, CHAMP1, UTP14A, RP11-142C4.4, KSR2, DCLRE1B, ELMO1, PHF6, CNOT1, PPM1H, DMBX1, ZC4H2, SCML2, BNIP3P17, SRSF2, IGLON5, CCNB2, GLYATL1P2, SLBP, KRT8P8, BUB1B, RP5-864K19.6, SINHCAF, NFYA

Transcription factor: HHEX (hematopoietically expressed homeobox)
